# cardioblast anterior-lateral migration

Organism: Bos taurus
Source: Gene Ontology annotations
Aspect: biological process
Evidence codes: IEA electronic annotation

The orderly movement of a cardioblast toward the head and laterally to form the heart field. A cardioblast is a cardiac precursor cell. It is a cell that has been committed to a cardiac fate, but will undergo more cell division rather than terminally differentiating.

Genes annotated directly (1):
- MESP1 (mesoderm posterior bHLH transcription factor 1): involved in, IEA

Identifier: GO:0003259
Parent terms: is a cardioblast migration
